Organism: Drosophila melanogaster
Source: TFLink, small-scale evidence

Targets (3):
- kni (knirps): DNase I footprinting,chromatin immunoprecipitation assay,inferred by curator [GTRD,ORegAnno,REDfly]; PMID 20965965, 26578589, 27924024, 7617036
- salm (spalt major): DNase I footprinting,inferred by curator [ORegAnno,REDfly]; PMID 20965965, 9376314, 26578589
- ftz (fushi tarazu): DNase I footprinting,chromatin immunoprecipitation assay,inferred by curator [GTRD,ORegAnno,REDfly]; PMID 20965965, 27924024, 26578589, 2571934

Transcription factor: cad (caudal)
